Organism: Caenorhabditis elegans
Source: WormBase phenotype annotations

Genes whose perturbation gives this phenotype (16):
- cyb-1 (G2/mitotic-specific cyclin-B1): (RNAi) WBPaper00005599
- cyb-2.1 (G2/mitotic-specific cyclin-B): (RNAi) WBPaper00005599
- cyb-2.2 (Cyclin N-terminal domain-containing protein): (RNAi) WBPaper00005599
- cyp-31A2 (CYtochrome P450 family): (RNAi) WBPaper00005599
- dli-1 (Dynein light intermediate chain): (RNAi) WBPaper00005599
- gpr-1 (G-protein regulator 1): (RNAi) WBPaper00005599
- gpr-2 (G-protein regulator 2): (RNAi) WBPaper00005599
- hmp-2 (Armadillo/beta-catenin-like repeat protein;Beta-catenin-like protein hmp-2): (RNAi) WBPaper00005599
- ima-2 (Importin subunit alpha-2): (RNAi) WBPaper00005599
- let-99 (Protein let-99): (RNAi) WBPaper00005599
- mei-1 (Meiotic spindle formation protein mei-1): (RNAi) WBPaper00005599
- mex-6 (Zinc finger protein mex-6): (RNAi) WBPaper00005599
- pri-1 (DNA primase small subunit): (RNAi) WBPaper00005599
- rfc-3 (Replication factor C subunit 3): (RNAi) WBPaper00005599
- smc-4 (Structural maintenance of chromosomes protein 4): (RNAi) WBPaper00005599
- syf-1 (Pre-mRNA-splicing factor SYF1): (RNAi) WBPaper00005599

Phenotype: Aba ABp division axis defective early emb
ABa or ABp divide in the wrong orientation.
Identifier: WBPhenotype:0001134
Parent terms: is a early embryonic lethal; is a division axis defective
